# UDP-xylose transmembrane transport

Organism: Canis lupus familiaris
Source: Gene Ontology annotations
Aspect: biological process
Evidence codes: IEA electronic annotation

The directed movement of UDP-xylose into, out of or within a cell, or between cells, by means of some agent such as a transporter or pore. UDP-xylose is a substance composed of xylose in glycosidic linkage with uridine diphosphate.

Genes annotated directly (1):
- SLC35B4 (solute carrier family 35 member B4): involved in, IEA

Identifier: GO:0015790
Parent terms: is a pyrimidine nucleotide-sugar transmembrane transport
